PD139023
Homo sapiens, Probes & Drugs

Targets (13):
- ABL1 (ABL proto-oncogene 1, non-receptor tyrosine kinase): biochemical pActivity 5.65
- AKT2 (AKT serine/threonine kinase 2): covalent
- EGFR (epidermal growth factor receptor): covalent; biochemical pActivity 6.26
- ERBB2 (erb-b2 receptor tyrosine kinase 2): biochemical pActivity 7.12
- ERBB4 (erb-b2 receptor tyrosine kinase 4): covalent; biochemical pActivity 7.64
- FGFR2 (fibroblast growth factor receptor 2): covalent
- FLT3 (fms related receptor tyrosine kinase 3): biochemical pActivity 5.17
- JAK2 (Janus kinase 2): covalent
- KCNH2 (potassium voltage-gated channel subfamily H member 2): covalent; biochemical pActivity 5.65
- MET (MET proto-oncogene, receptor tyrosine kinase): covalent
- PDGFRA (platelet derived growth factor receptor alpha): covalent; biochemical pActivity 5.44
- PDGFRB (platelet derived growth factor receptor beta): biochemical pActivity 5.68
- SRC (SRC proto-oncogene, non-receptor tyrosine kinase): biochemical pActivity 5.76
